Organism: Caenorhabditis elegans
Source: Gene Ontology annotations
Aspect: biological process
Evidence codes: IGI genetic interaction; IMP mutant phenotype; IPI physical interaction

Genes annotated directly (6):
- inx-3 (Innexin-3): involved in, IMP PMID:33238150
- itr-1 (Inositol 1,4,5-trisphosphate receptor itr-1): involved in, IPI with myo-1 PMID:12062062
- nlr-1 (Neurexin like receptor 1): involved in, IMP PMID:33238150
- sam-4 (BLOC-1-related complex subunit 5): involved in, IGI with unc-104 PMID:25329901
- svh-1 (Serine protease svh-1): involved in, IMP PMID:25464847
- unc-104 (Kinesin-like protein unc-104): involved in, IMP PMID:25329901

GO term: positive regulation of nematode pharyngeal pumping
Any process that activates or increases the frequency, rate or extent of nematode pharyngeal pumping.
Identifier: GO:1903746
Synonyms: up regulation of pharyngeal pumping; up-regulation of pharyngeal pumping; upregulation of pharyngeal pumping
Parent terms: is a regulation of nematode pharyngeal pumping; is a positive regulation of eating behavior
Regulates: positively regulates nematode pharyngeal pumping
